Organism: Mus musculus
Source: DIANA-TarBase v9 (part 2 of 2)

Targets supported by HITS-CLIP, continued:
Mbd4, Arl8b, Ube2e1, Cd44, Dglucy, Eif2b5, Nt5dc3, Med14, Nploc4, Mark2, Ptcd1, Atp6v1g2, Rock2, Hk2, Lypla2, Dgkh, Spast, Pik3cg, Tubb4b, Pacc1, Chd7, Sbf2, Sfswap, Slc17a6, Mdh2,
Ramp2, Stx17, Rexo4, Pigm, Tmx3, Uso1, Cd300lb, Vamp5, Rfx1, Kmt2a, Ehhadh, Nufip1, Gpsm1, Gtpbp2, Braf, Kcnd2, Rpa2, Kctd3, Uba6, Pan3, Zfand6, Rab11fip1, Rbl2, Gabpa, Lrrc28,
Asxl2, Zfp263, Mocs3, Gatad2b, Csnk1g2, Strn3, Atrx, Rb1, E2f4, Zfp800, Cxcl16, Taf13, Med25, Thap11, G3bp1, Abcc9, Serpina3n, Hspa9, Mvp, E2f2, Map4k3, Eci1, Foxk1, Pcnx4, Cnot4,
Bicral, Slc25a3, Mctp1, Cenpf, Kcnj2, Prkacb, Zmiz1, Zfp27, Mtf1, Fh1, Srgap3, Ergic1, Prmt6, Pspc1, Rtp4, Ippk, Wiz, Eif4e2, Cux1, Ubxn2b, Pim2, Aifm1, Cbx5, Mef2d, Myc,
Cox5a, Prrc2a, Scmh1, Cd68, Abcc2, Ide, Ppa1, Pde7a, Rraga, Mfhas1, Arhgap21, Dad1, Dync1h1, Rhob, Iah1, Kif5b, Ybx3, Afap1, Ugt2b5, Sptb, Stat2, Pms2, Phf6, Dync1li2, Tbc1d9b,
Mboat1, Ddx5, Ids, Txnl4b, Fancd2, Zfp729a, Rapgef2, Scd1, Aldh9a1, Styxl2, Herc3, Stt3b, Lamc1, Pik3ca, Wfs1, Ubqln2, Bbs10, Rab3gap2, Nras, Mtf2, Sfxn1, Coa3, Klf12, Klhl6, Fzr1,
Tor3a, Sfxn5, Kpna4, Tgif1, Mprip, Chd3, Rufy1, Adcy7, Akr1c6, Picalm, Ttpal, Col24a1, Zbtb7b, Hk1, Sla, Rbm34, Oser1, Get4, Heca, Tacc2, Fkbp3, Guf1, Snw1, Man1a, Errfi1,
Msl1, Idua, Prpf4, Map3k11, Smu1, Gpbp1, Hyou1, Bcar3, Wdr13, Brd10, Pbx2, Ylpm1, Gja1, Mrs2, Vkorc1l1, Arel1, Mup17, Mknk2, Kcnn4, Bsn, Kdr, Reep5, Slc25a32, Snx17, Tbrg4,
Eed, H6pd, Agrn, Tent4b, Hspa4l, Chm, Srfbp1, Agap2, Fgd6, Xpo4, Rap2b, Ttc9c, Gm42715, Xirp1, Ric1, Nr2c1, Kdm8, Polr1h, Gabarapl1, Pxylp1, Crybg1, Acad11, Zmynd11, Taf2, Tspan14,
Rhobtb1, Cops8, Slc2a3, Exoc1, 2310022B05Rik, Stxbp5, Lgals3bp, Wdr59, Prpf19, Dync1li1, Foxm1, Pml, Chd9, Hycc1, Ube2e2, Sdf4, Cdc25b, Eps15, Usp47, Akirin1, Tom1l2, Pak1ip1, Cenpl, Pef1, Cox7a1,
Ercc3, Csf1, Mcm7, Gask1a, St6gal1, Ccser2, Casq2, Pnn, Mpped2, Tnfrsf14, Ormdl3, Lgals8, Egln1, Rnf111, Pnpla7, Galnt1, Ivns1abp, Meis1, Cr1l, Wbp2, Cdk19, Cog8, Hc, Asrgl1, Gmeb1,
Stx11, Rad23b, Ddx28, Prkx, Gabarap, Extl3, Mapk3, Eif3l, Uxs1, Schip1, Ddc, Pcgf3, Acta1, Mcl1, Larp4b, Parp8, Itpkb, Smpd2, Cpne3, Kif2a, Acad8, Upp2, Ice2, Apobec3, Ash1l,
Ptprf, Arpc5, Sall2, Otulin, Hnrnpk, Apbb1, Rnf128, Brap, Reps2, Lnpep, Prelid3b, Rfx3, Etv1, Copb2, Ankmy2, Rcor1, Pln, Clcn4, Ufl1, Hsd17b7, Hdlbp, Rsf1, Sbk1, Ambra1, Tnfsf10,
Prdx1, Creb3l3, Sall4, Slirp, Pias2, Ubap1, Furin, Agfg1, Dgat2, Trib2, Iqsec1, Tbcel, Pex10, Nfkb1, Pptc7, Traf7, Srebf2, Mios, Kmt2c, Zranb1, Fip1l1, Zfp703, Osgin1, Ccnd1, Snrnp40,
Rnf41, Tmem168, Myo1c, Ttc33, Mgat2, Tmem14a, Synj2bp, Myb, Sde2, Bbx, Ccng1, Morc3, Snupn, Cdk8, Sec23b, Crebrf, Pign, Pabpc1, Pdcd6ip, Ppm1g, Zdhhc9, Ces3b, Senp7, Pcm1, C9orf72,
Yipf4, Polr1a, Tfe3, Sf3b3, Pum1, Hlx, Dcaf10, Zbtb8os, Arap1, Ccnj, Klhl12, Atp5pb, Virma, Sod2, Mrpl44, Canx, Pycard, Socs5, Pnrc2, Sec62, Sacs, Flnc, Tbk1, Cramp1, Lrrc40,
Ndufs1, Rasal2, Son, Mfn1, Epc1, Tpp1, Dnajc21, Nab1, Ptar1, Rubcn, Ahsa2, Bcs1l, Arhgap42, Senp6, Mrps14, Ly6a, Socs2, Etnk2, Arhgap24, Pcdhgb2, Asgr1, Dnajc1, Ccne2, Xiap, Srsf2,
Phospho1, Arcn1, Epc2, Atg9a, Zfp292, Cited2, Slc25a13, Mbtd1, Gna12, F2rl1, Kdm5a, Gars1, Txlna, Fubp3, Rpl19, Olfml2b, Pdk1, Mia2, Cog5, Rad51b, Zfyve27, Rhoq, Seh1l, Ghr, Slc9a9,
Rab14, Rab8a, Psen2, Chchd10, Edem3, Mrpl35, Epm2aip1, Atp7a, Zfp704, Pde3b, Necap1, Icos, Map3k8, Spred2, Champ1, Dusp22, Zc3h14, Ccna2, Lztr1, Prpf40a, Aftph, Foxj2, Tmem11, Hsp90ab1, Zfp384,
Zfx, Sh3kbp1, Myo5a, Zdhhc3, Rfx5, Itpr3, Hspa12b, Tfg, Nrn1, Lum, Ndufa10, Scamp3, Perp, Gsn, Fbxl17, Lztfl1, Nit1, Dr1, Usp28, Hivep2, Ociad2, Gadd45g, Tfam, Samhd1, Stx12,
Pym1, Vav3, Parp14, Mfsd6, Dennd11, Ncbp1, Septin9, Dmac2, Nfatc2ip, Adck5, Socs4, Septin8, Zzz3, Mpeg1, Rap2a, Ctnnd1, Tomm20, Sh3pxd2a, Frmd5, Sin3a, Ncbp2, Tnfaip3, Hdhd2, Hook3, Sgk3,
Slc25a16, Sp2, Naa30, Brd4, Hmgcr, Rhno1, Dpyd, Vrk1, Rsrc2, Abcb10, Trim24, E2f5, Gamt, Rbm14, Ankrd13c, Ywhaz, Arhgap5, Mtx2, Rnf19a, Ddrgk1, Zmpste24, Cdc123, Klc1, Echs1, Dpm2,
Chst14, Osbpl11, Washc5, Zfp760, Il10ra, Ftsj3, Itpr1, Epas1, Ogfr, Tarbp1, Farsb, Kcng2, Gnl3, Peak1, Alkbh8, Tmem254, Nub1, Mocs1, Lrpprc, Arhgap35, Sumf2, Mtx3, Hnrnpll, Il33, Dda1,
Zfp871, Podxl, Slc35f6, Pdp1, Rmnd5a, Elavl1, Ppm1h, Srsf11, Thoc1, Exosc9, Dnajb5, Pzp2, Selenoi, Zdhhc20, Ncoa2, Aff1, Rnf44, Clic1, Rnf13, Ube4a, Dhcr24, Asb8, Scml4, Mtpn, Casp8,
Bak1, Rel, Fry, Pja1, Aptx, Lamtor1, Olfm1, Tcf4, Cenpa, Tmem45a, Mrtfb, Kdm6a, Ip6k1, Armcx2, Stk38, Actr8, Spcs3, Bckdhb, Kat6a, Ryr2, Spsb1, Kyat1, Trim35, Reep6, Selenot,
Gns, Bivm, Snx19, Ptprb, Mtrex, Gxylt1, Pgap4, Nprl3, Slco4a1, Cd59b, Ptgr3, Inpp4b, Wdr7, Slc3a1, Bzw2, Tsc22d2, Mapk6, Chmp5, Zbtb1, Ppp5c, Mrps6, Foxp3, Oxsr1, Btbd7, Kbtbd11,
Cxcl1, Srsf1, Lcorl, Rapgef1, Klhl5, Gtf2h2, Elovl3, Mrps31, Pkp2, Med20, Btbd8, Nap1l1, Ilkap, Hnrnpab, Larp1, Hmg20a, Aldh6a1, Trak2, Uba3, Emsy, Ell2, Socs3, Gnb5, Diaph2, Arrdc3,
Ak1, Ube2z, Herpud2, Itgal, Lmbr1, Prkdc, Tex264, Clec2i, Arf4, Clip1, Srcap, Slc25a39, Gadd45gip1, Sf1, Msantd4, Foxp1, Cant1, Atp6v0b, Cpt1a, Gpr108, Rspry1, Rnf5, Inpp1, Papss1, Myh6,
1600012H06Rik, Igf1, Stox2, Bnip3, Magi3, Akap6, Rprd2, Fn1, Marf1, Ahdc1, Lrrc14b, Mxra8, Exosc2, Nek9, Rnf169, Ndufv3, Kat2b, Ccnf, Zfp398, Wls, Prmt5, Ywhae, Lysmd2, Susd6, Rasgrp1,
Hif3a, Pacsin2, Jup, Wdfy4, Flnb, Nfib, Tbca, Mgme1, Camk1d, Mettl28, Nelfe, Mgll, Srek1ip1, Lrrc58, Slc25a20, S1pr2, Adhfe1, Tnrc6c, Ddx17, Ndufb2, Osbpl8, Copg2, Efcab14, Clybl, Klhl9,
Ndufa7, Zfyve16, Shroom1, Necap2, Maskbp3, Fam168b, Tnfrsf18, Me2, Clec14a, Hsp90aa1, Blvra, Mtarc1, Bcl2l2, Gata3, Psmf1, Nap1l3, Tbx20, Luc7l, Maob, Bcar1, Nr2c2, Hal, Tmem141, Ppp2r3a, Zfp410,
Ndufs4, Pbx3, Heg1, F2, Nceh1, Arid1b, Tbcd, Col1a1, Adarb1, Ikbip, Ubap2l, Serinc3, Pah, Itgb3, Iqschfp, Ppp4r3b, Tlk1, Sh2b1, Smarca4, Tars3, Ibtk, Pfkfb3, Chchd3, Gpr135, Pheta1,
Morf4l2, Snx29, Cttnbp2nl, Firrm, Plekha1, Abca3, Setd7, Map3k5, Dctn4, Maml2, Ank, Vps35, Rock1, Saal1, Adam19, Mertk, Lrrc42, Ttyh3, Usp38, Zfp638, Vdac2, Nr4a2, Suclg1, Cap1, Mrps24,
Gstm3, Papola, Txlnb, Chmp1b, Max, Dennd5a, Zc3h7a, Nol4l, Wdr33, Rpusd4, Zfyve26, Cflar, Slc25a30, Serpina10, Zeb2, Mpdu1, Acod1, Nlrc5, Map1lc3a, Gigyf2, Grpel2, Sh2d3c, Gbf1, Gstm7, Nudt4,
Gpbp1l1, Nipsnap3b, Odr4, Fbxo11, Eif3a, Lypla1, Zfp329, Bach1, Slc48a1, Pura, Zc3hav1l, Ubb, Chmp3, Zfp36, Slc7a1, Agl, Larp4, Fkbp15, Ss18, Runx1, Itfg1, Aox3, Zfhx3, Cdkn1b, Erg28,
Sap30, Ms4a4b, Sntb2, Atp6v1h, Phf3, H2-Eb1, Ywhab, Ccne1, Sting1, Ttc13, Zfp62, Mafb, Rhbdf2, Dnajc7, Sptlc2, Zbtb26, Ranbp2, Trim34a, Prkaa2, Dag1, Timm10b, Rpp14, Hrg, Zkscan3, Eomes,
Aldh4a1, Nsun2, Pip4k2c, Csnk1g1, Tram1, Fiz1, Aars1, Rnf220, Zzef1, Jade3, Alb, Cd164, Fmo5, Phf19, Clta, Myadm, Raph1, Cpn2, Slc36a1, Gan, Usp46, Trip4, Chd1, Bmal1, Senp2,
C1qtnf1, Rab31, Sppl3, Atad2b, Myl3, Tsc22d3, Lmtk2, Fbxl14, Sec31a, Klf11, Bmi1, Atp2c1, Panx1, Nedd1, Fcho2, Ppme1, Thbs1, Mafk, Bcl2, Sack1h, Ktn1, Tmem245, Zfp473, Sec23a, Fgd3,
Adnp2, F11, Cox6a1, Dnajc11, Itgb2, Tollip, Fsd1l, Arfgap2, Arpc2, Med13, Stat1, Snap23, Mrm2, Tnrc6b, Rab3a, Dab2, Cog4, Cdc50a, Abcb7, E2f3, Tmem38a, Myot, Ebpl, Afg3l2, Serf2,
Ablim1, Abcc4, Mpp7, Mfsd11, Znrf3, Nedd4, Tnfsf12, H2bc21, Entpd6, Soat1, Gm5150, Zbtb22, Fbxo21, Atp6v1b2, Golga7, Unk, Tpgs2, Afg3l1, Gyg1, Gnas, Rgs16, Dhrs9, Commd8, Cdc42se1, Churc1,
Ckap2l, Zhx1, Hjurp, Erlin1, Srm, Plcg1, Lrp8, Adipor1, Bspry, Mrc1, Satb1, Ift38, Gtf2e2, Clpx, Galnt4, Isoc1, Usp33, Zswim8, Trappc6b, Slc19a2, Rictor, Plxna1, Vps37c, Cxcl2, Vps26c,
Fgl2, Pitpnb, Ilrun, Lancl2, Slfn1, Dnmbp, Ap4e1, Kras, Ddit4, Sbf1, Zfp319, Myrf, Meis2, Plxnc1, Srp14, Syde1, Nop9, Asf1b, Cstf2, Cux2, Qtman, Kif13a, Cfh, Cd83, Wapl,
Psmb8, Dazap2, Cnnm4, Glg1, Ubr2, Tbc1d2b, Trip12, Zswim6, Prcc, Kmt2d, Nudt3, Inpp4a, Txnip, Rffl, Plin3, Nuak1, Lonp1, Mid1ip1, Tbc1d5, Arb2a, Rlf, Cpt1b, Nhlrc1, Cpsf2, Sardh,
Cc2d1a, Tbc1d12, Erp29, Blzf1, Dnttip2, Myh9, Pigr, Pde4d, Ercc5, Psma4, Dnajc13, Kif20b, Wwp2, Paqr9, Dysf, Sike1, Clec4d, 2510009E07Rik, Rrbp1, Tmem68, Nt5dc1, Lss, Aldob, Irf2bp2, Mbnl1,
Nip7, C87436, Alg9, Zbtb20, Foxk2, Rnf31, Dek, Tmem161a, Crk, Vipas39, Nup107, Ppp1r9a, Ggact, Slc23a2, Ubr4, Ppig, Akap13, Pcyt1a, Pias1, Laptm4a, Stag2, Gsap, Asap1, Epb41l2, Arrb1,
Cemip2, Slco3a1, Asah1, Cps1, Slc8a1, Plod2, Anks1, Tnpo3, Cecr2, Pmp22, Dusp10, Tut4, Rnf130, Trappc11, Phf20l1, Dld, Vps37a, Cox6c, Ranbp10, Bub3, Abr, Tet2, Zfp106, Atad2, Wdfy1,
Ipo4, Hira, Dnajc18, Fam174b, Ctsl, Macf1, Alg2, Lmbrd1, Entpd5, Snx16, Cse1l, Spty2d1, Nucb1, Pole2, Entpd1, Chd6, Tyms, Ndel1, Slc71a2, Hectd1, Mcm3ap, Dnpep, Rap1b, Rdh10, Swi5,
Ubxn7, Akirin2, Fhip2a, Ccny, Slc9a1, Zfp710, Tubgcp3, Itm2b, Ccnt1, Marcks, Steap4, Il10, Fam53b, Rrp1b, Lysmd3, Aar2, Arhgap23, Apob, Luc7l2, Ddx42, Mkln1, Txnl1, Pdgfb, Btaf1, Ets1,
Cpeb4, Bltp2, Spock2, Etl4, Nsg2, Mterf4, Sacm1l, Plscr3, Zxdc, Csdc2, Trim44, Xpnpep3, Rasa3, Kdm5d, Atp2b1, Scfd1, Acsl1, Chic2, Cic, Tshz1, Trrap, Utp25, Cpsf6, Rsbn1l, Igfbp7,
Cmtm6, Upf1, Atxn7l3b, Etv3, Irgm2, Ankfy1, Mettl4, Traf6, Ppp1r12b, Phf14, Dennd1c, Dele1, Adamts6, Limd2, Colq, Syncrip, Epb41, Rif1, Wfdc21, Cnot7, Fpgt, Ykt6, Med28, Tet1, Ly6g2,
Prkci, Strip2, Rbx1, Sil1, Copg1, Mbd5, Gart, Basp1, Sav1, Cdkn2aip, Mrps9, Tmem14c, Lactb, Fkbp9, Ulbp1, Eif3g, Nfe2l2, Rab40c, Zfand5, Nup58, Atp5f1e, Ube3b, Tex261, Afg2a, Npr1,
Dync1i2, Iqgap1, Tcof1, Rpn2, Pcmt1, Sumf1, Rbsn, Map3k12, Tor1b, Bpnt2, Rnf150, Slc39a4, Sirpa, Usp40, Phf5a, Ldlr, Cacna2d1, Tmem131l, Sc5d, Osbpl5, Washc2, Gabpb2, Mapkapk2, Pigu, Ddx24,
Phldb2, Mars1, Atxn2l, Ifrd1, Hcn2, Hdac6, Cd3d, Otud7b, Nxpe3, Rad54l2, Sec24a, Cipc, Hcls1, Chmp1b2, Ubr1, Ank2, Cmtm4, Tspan9, Deptor, Dhx30, Tspan31, Cnep1r1, Foxn3, Tent2, Ralgapb,
Rars2, Snx12, Lta4h, Lemd2, Ints12, Ccdc47, Flii, Insig1, Arpin, Dhx9, Ubn1, Abcf3, Il6ra, Ensa, Kdelr2, Mrpl4, Dhx32, Adam10, Srrm4, Cand1, Hrob, Derl1, Ppp2r3c, Aasdhppt, Bcl2l1,
Mboat7, Zdhhc2, Arhgap11a, Eps15l1, Bcap31, Rab21, Gatad2a, Cnot8, Kdsr, Fam78a, Pum3, Zdhhc15, Oga, Zfp68, Mug2, Usf3, Slc39a10, Anapc2, Ikzf4, Cul3, Klhl2, Washc4, Ferry3, Cyp26b1, Zfp629,
Spg11, Uros, Jkamp, Kcmf1, Hnrnpdl, Fam98a, Galk2, Ddx21, Ppm1k, Sgpp1, Col4a1, Ppil4, Hscb, N4bp2l2, Itch, Senp1, Psmd13, Chd4, Smarcc1, Spg21, H2-K1, Tyk2, Klc4, Mrpl38, Idh3a,
Ap3m1, Casd1, Pibf1, Apbb3, Rbpj, Stk10, Srpk2, Aldh16a1, Ep300, Zfp516, Rere, Dpy19l1, Ranbp9, Sh3gl1, Ldb2, Cbr4, Hmgcs2, Akap9, Kctd5, Rdx, Yy1, Appl1, Mecp2, Arf3, Slc35e2,
Lmo7, Gpatch2, Zfp169, Rest, Ostc, Dym, Trip11, Nlk, Slc10a5, Tmem126b, Rabgap1l, Npc2, Heatr5a, Stbd1, Cd22, Klf7, Ahi1, Kat6b, Nckap1, Cds2, Cacna1a, Wipf3, Cxcl9, Nsf, Endod1,
Afdn, Helz, Eif2ak4, Drosha, E4f1, Fcgr3, Slc16a2, Srp68, Fgd4, Igsf10, Bcl7a, Phf2, Faf2, Anapc10, Ahctf1, C1qa, Sh3glb1, Psmd2, Ubp1, Tagap, Nav2, Atp6v1f, Uqcr10, Kynu, Srsf10,
Cxxc1, Fnbp1l, Kank3, Lmf1, Tmem170b, Tbpl1, Strn, Fam32a, H3c8, Gdpgp1, Pik3c2a, Mup11, Gnpnat1, Extl2, Pacsin3, Nfatc2, Pitrm1, Sh3bgrl, Sfxn2, Cklf, Nrdc, Sgpl1, Ipo7, Dnlz, S100pbp,
Zfp420, Cldn12, Fbrsl1, Traf3, mt-Nd5, Ptbp3, Zc3hav1, Dyrk1a, Hdac9, Golph3, Nrbp1, Ccnl2, Cd300a, Acbd5, C4b, Nek7, Pten, Gtf3c3, Mad2l1, Ubfd1, Lsm14a, Fyco1, Sec22a, Lrrc8c, Secisbp2,
Ppp1r3b, Vrk2, Gtf2e1, N4bp2, Rev3l, Cyrib, Zfp395, Slc33a1, Eif1ax, Psma6, Sar1b, Slc30a9, Gtf2h1, Tlr9, Ezr, Man2b1, Dnaja2, Prpf8, Shoc2, Serp1, Egr2, Alas1, Pip4k2a, Klhl42, Bet1,
Tpx2, Pwwp3b, Tanc2, Adgrl4, Lats2, Ice1, Atxn7, Usp37, Dkc1, Osbp, Sash1, Ptgr2, Ncoa3, Sel1l, Ndufs7, Tubd1, Paqr7, Myef2, Rdh16f2, Pcbp2, Sypl1, Med12, Sema4b, Trim54, Phf21a,
Mthfd2, AI467606, Ptafr, Lnpk, Synj2, Hecw2, Sack1d, Pcnx1, Klkb1, Irs1, Dnajc15, Pnpla8, Asap2, Lats1, Os9, Bard1, Irf2bpl, Dnajb12, Zfp157, Orc3, Sf3b2, Src, Kif21b, Gtf2h3, Slc36a4,
Ube4b, Comtd1, Cnpy3, Dcaf12, Prdm10, Inpp5e, Crebl2, Pom121, Nbr1, Grem2, Entpd8, Alcam, Myo1b, Trappc8, Tns3, Bltp3a, Hnrnpl, Dhx33, Ark2n, Plagl2, Atosa, Prdm4, Metap1, Fnbp1, Heatr6,
Manbal, Zfp385a, Ankrd54, Gstk1, Tprg1l, Nt5c3, Tcerg1, Sesn1, Ufsp2, Myom2, Afmid, Rc3h2, Lims1, Dapk1, Trim63, Mmp11, Tfpi, Elk3, Rap2c, Osm, Eea1, Cobll1, Slc5a3, Mdm4, Samd10,
Zranb2, Smarce1, Setdb1, Cd247, Pin1, Snx2, Vkorc1, Atp6ap1, Tiam1, Vma21, Abhd2, Atp11a, Mitf, Coa5, 2310061I04Rik, Taldo1, Atp2b4, Cdk16, Vasp, Mnt, Upf3b, Cyc1, Sdhc, Cpb2, Slc7a2,
N4bp3, Phlpp1, Ckap5, Dgkq, Ddx6, Kdm4c, Kctd10, Tbc1d15, Acin1, Cyp2d10, Myorg, Mmgt1, Tns1, Slfn5, Zfyve9, Adam1a, 0610030E20Rik, Camk2g, Eif1a, Osgin2, Cpd, Lin9, Tiparp, Lrp12, Taok1,
Pdgfa, Fam241a, Ndufa2, Hapstr1, Ints8, Pdha1, Mief1, Rapgef6, Smad5, Scn5a, Dus1l, Gng12, mt-Co1, Iba57, Rbm10, Tmbim4, Elmo1, Cped1, Mrpl43, Kdm4a, Usp25, Ncstn, Tomm70a, Tbkbp1, Cluh,
Mief2, Phf20, Fbxl5, Dhx57, Ago1, Alpk3, Rnpc3, Wdr45b, Topbp1, Kdm1a, Man2a2, Anpep, Slc16a1, Plxna4, Stk38l, Tnfrsf1a, Irgm1, Rex1bd, Znfx1, Ints4, Homer1, Pank3, Timm8b, Alg11, Cnbp,
Ints1, Nudt16l1, Lyset, Farp2, Gm57857, Palld, Sdf2, Il10rb, Lamtor4, Wdr47, Rps6ka5, Ctr9, Efhd2, Cd5, Ewsr1, Dbf4, Appbp2, Itk, Npepps, F11r, Fah, Bcor, Purb, Gm44502, Ddx19b,
Rasip1, Mrpl58, Prr12, Csnk1a1, Commd4, Sos2, Prdx3, Sparc, Gm37240, Keg1, Ttc19, Msra, 4833439L19Rik, Slco1a4, Ppp2ca, Tpra1, Gramd4, Wsb1, Pdp2, Uqcrc1, Med17, Arhgap26, Chmp2b, Etfdh, Ccdc28a,
Gpcpd1, Sorbs2, Cpap, Fhod3, Nol10, Ergic2, Eif5, Dnase1l3, Arid2, Aebp2, Rbl1, B230219D22Rik, Hba-a2, Coro1a, Ago4, F2r, Gosr1, Tmem9, Vav2, Adora1, Pim3, Pygb, Kbtbd7, H3f3b, Fads2,
Mrpl32, Prpf38b, Dhx36, Naa15, Pank1, Zfp748, Szt2, Zc3h15, Micos10, Noazfp, Esyt2, Jmjd1c, Mef2a, Mapre2, Cyp2r1, Thyn1, Proser1, Dtx3l, Gcnt2, Slc16a6, Igfbp2, Cep120, Slc38a7, Wdr20, Sh3glb2,
Mapkbp1, Aatk, Ms4a6b, Tmem161b, Zfp518a, Kpnb1, Tmem67, Atr, Rcan3, Cnp, Ppfia1, Suco, Csnk1d, Ndst2, Cald1, Fndc3b, Plekhb2, Acbd3, Rab33b, Rab22a, Cd274, Epb41l5, Zfp280d, Dennd4c, Adh1,
Csf1r, Secisbp2l, Snx13, Pgm3, Plg, Zer1, Ahcyl2, Mrpl15, Mtbp, Asb15, Nucleolin, Sms, Taf5, Irf2bp1, Ficd, Hsdl2, Baz1a, Rmi2, Riok3, Tapt1, Cdk17, Klhl28, Ywhag, Ranbp3, Rnf144b,
Osbpl3, Patz1, Rnf115, Hadh, Kdm1b, Rap1gds1, Psmd11, Pld3, Tmem223, Mrfap1, Prkcz, Pik3r3, Mthfd1l, Tnfsf11, Armc7, Acap2, Abhd6, Hao1, Hnrnpul2, Ythdf3, Atf2, Slc2a9, Emp1, Tjap1, Tef,
Trim2, Polr2a, Plekhm1, Akt3, Egr3, Dlat, Pja2, Nampt, Fnbp4, Vps4b, Cdc16, Aspdh, Map2k3, Egln3, Polr2b, Adcy6, Sec24b, Clasp1, Psd4, Zdhhc17, Ankrd40, Hp1bp3, Apaf1, Alox5ap, Lif,
Map1a, Cth, Pygo2, Cand2, Acadl, Skap2, Atf3, Zfp84, Pcyox1, Retsat, Ndfip1, Fubp1, Nars1, Malt1, Creb1, Wdr43, Dgke, Cavin2, Cisd2, Kmt2b, Ctnnb1, Aopep, Igf1r, Ift46, Prr14,
Wars1, Jazf1, H13, Rora, Tmem65, Zfp592, Adgre5, Rab3ip, Dlst, Suz12, Bhlhe40, Cyp3a11, Trip10, Hs3st3b1, Grb2, Rdm1, Pdlim1, Asb10, Ube2j1, Slc25a48, Stx8, Txn1, Sars2, Rc3h1, Map3k3,
Nt5e, Eid2b, Cherp, F12, Ift70b, Marchf6, Csf2rb, Septin2, Fbh1, Slc50a1, Elovl5, Arfgef1, Pou2f1, Macir, Ndufa6, Gmfb, Sertad2, Rnmt, Lpp, Jarid2, Ulk1, Zfp513, Blmh, Iigp1, Atp6v1d,
Snrnp70, Ppp2r1b, Tmco6, Phip, Slc2a2, Slc25a22, Nfx1, Myg1, Rab1a, Med21, Gpr146, Slco1a1, Pou2f2, Cltc, Pdcd4, Capn15, Lifr, Dcaf13, Tgm2, Atxn2, Ndfip2, Raver1, Samd9l, St8sia4, Cdc45,
Dpysl2, Camk4, Rngtt, Lonp2, Ints6, Kctd1, Zmym4, Cdk5rap2, Topors, Fbxw5, Sos1, Trappc4, Mospd2, Zrsr2, Tmem175, Mycbp2, Heatr5b, Myo10, Kbtbd12, Ttc39b, Dennd5b, Arhgef3, Ostf1, Ppfibp1, Bzw1,
Ssbp4, Mgarp, Map3k1, Cd28, Dhrs11, Prpf4b, Iqgap2, Irf6, Golm2, Vapb, Ptp4a1, Cebpb, Samsn1, Fis1, Hrc, Ticrr, Cdo1, Stam2, Vegfc, Sdad1, Mtmr3, Nfya, Impa2, Baz2b, Mcm4,
Smarcc2, Gsk3b, Onecut2, Pfn1, Dpf2, Calhm2, Mynn, Lrch3, Snap29, Pik3ap1, Gm45062, Med6, Atp8a1, Cisd1, Decr1, Cnot11, Bicc1, Supt16, Cstf1, Serpinb6a, Nudt7, Myo6, Micos13, Plau, Ogdh,
Uhrf2, Faah, Terf2, Zfp738, Qrich1, Tfap4, Atxn10, Sys1, Cnot6, Slc4a3, Tcf7l1, Jmjd8, Ubap2, Zxdb, Kpna1, Asxl1, Wdr37, Copz1, Skil, Utp4, Anapc1, Nolc1, Hagh, Dusp3, Nab2,
Rrad, Mcm6, Emb, Cgnl1, Hsd17b8, Smg8, Sugt1, Hint3, Rtl5, Tfdp2, Lcp2, Lpin1, Psmc2, Eif4g1, H1f2, Poglut1, Kif3b, F5, Ggta1, Neurl4

Targets supported by HITS-CLIP, qCLASH (121):
Acox1 Ago2 Ago3 Akap10 Alkbh5 Ankrd17 Anp32e Arhgef12 Aspm Atg2b Atl3 Atm Atp2a2 Atxn3 Bcat2 Bcl2l11 Bicd2 Bmpr2 Btg2 Cacul1 Camsap2 Cat Cbll1 Cbx6 Cd2ap
Cdk13 Cdk6 Chka Clspn Commd7 Copb1 Cpeb2 Crebbp Ctsa Dcaf7 Dcp2 Ddb1 Ddx46 Dennd1b Dock2 Dvl2 Ecd Eef2 Efr3a Egr1 Ero1a Fchsd1 Gigyf1 Gnai2 Gtf3c1
Hacd3 Hars1 Hectd4 Hif1an Hspd1 Il17ra Ing5 Ireb2 Kdm2a Lmbr1l Maco1 Mdn1 Mfsd1 Mob1a Mon2 Msi2 mt-Nd6 Mtch2 Mysm1 Nbeal2 Nsd1 Nucks1 Nufip2 Pkn2 Polr2m
Pou2af1 Ppargc1b Psmc1 Ptprc Rab3gap1 Sdha Sin3b Slc12a6 Slc25a36 Smarcd2 Smc3 Smchd1 Sp1 Spryd4 Sqle Srpk1 Ssr1 Strn4 Supv3l1 Tbc1d10b Tcp1 Thoc2 Tm2d2 Tmem101 Tmem120a
Tmx4 Tnfrsf22 Tnpo1 Tnrc6a Togaram1 Trpm7 Tubb5 Ube3c Ubr3 Ubr5 Uhmk1 Uqcrfs1 Wbp11 Wdr26 Wdr36 Wee1 Zbed6 Zfp568 Zfp654 Zfp706 Zmat3

Targets supported by qCLASH (84):
Abt1, Acadm, Apoo, Arl8a, Atf4, Atp6v0e, Ccnc, Cdc25a, Cdc34, Chic1, Chpf, Cmpk1, Eef1b2, Eef1g, Eif4b, Ell, Eml5, Enpp1, Erlin2, Fign, Ftl1, Gm45140, Gpalpp1, Grk1, Irak1,
Laptm4b, Ldlrap1, Mcph1, Mfsd12, Mink1, Morf4l1, Mov10, Mre11a, Mtmr14, Ndor1, Nemf, Nfe2l1, Nopchap1, Ntn3, Nudt21, Nup214, Or5w19, Or8u3, Pcid2, Pcnx3, Phf12, Pisd, Ppp2r2d, Ppp6c, Prpf31,
Prr3, Psip1, Psmd6, Rack1, Rars1, Rbm48, Rfc1, Rnf7, Rpl14, Rpl5, Rps18-ps5, Rps19bp1, Rrm1, Sap18, Scoc, Scpep1, Scrib, Sdhd, Slc7a5, Ssrp1, Stip1, Tarbp2, Tbl3, Tmem184c, Tmem38b,
Tpt1, Trpc1, Tusc2, Ube2q1, Urb2, Usp5, Utp20, Vmn1r191, Zc3hc1

microRNA: mmu-miR-191-5p
